# SP5 (Sp5 transcription factor) (part 7 of 8)

Organism: Homo sapiens
Source: GTRD 20.06
Method: at least one ChIP-seq meta-cluster of the factor in the promoter, -1000 to +100 bp from the transcription start site

Bound genes, continued:
SLC7A5, SLC7A5-AS1, SLC7A5P1, SLC7A6, SLC7A6OS, SLC7A7, SLC7A8, SLC7A9, SLC8A2, SLC8A3, SLC8B1, SLC9A1, SLC9A2, SLC9A3-OT1, SLC9A5, SLC9A6, SLC9A7P1, SLC9A8, SLC9B1, SLC9D1, SLCO1A2, SLCO2A1, SLCO2B1, SLCO3A1, SLCO4A1,
SLCO4A1-AS1, SLCO4C1, SLCO5A1, SLCO5A1-AS1, SLEAR, SLF2, SLFN5, SLFNL1, SLIRP, SLIT1, SLIT3, SLITRK1, SLITRK3, SLITRK6, SLK, SLMAP, SLPI, SLTM, SLU7, SLX4, SLX4IP, SLX9, SMAD1, SMAD2, SMAD3,
SMAD3-AS1, SMAD4, SMAD5, SMAD6, SMAD7, SMAD9, SMAGP, SMAP1, SMAP2, SMARCA1, SMARCA2, SMARCA4, SMARCA5, SMARCAD1, SMARCAD1-DT, SMARCAL1, SMARCC1, SMARCC2, SMARCD1, SMARCD2, SMARCD3, SMARCE1, SMC1A, SMC1B, SMC2,
SMC3, SMC4, SMC5, SMC6, SMCHD1, SMCO1, SMCO4, SMCR8, SMDT1, SMG1, SMG1P1, SMG1P3, SMG1P5, SMG5, SMG6, SMG7, SMG7-AS1, SMG8, SMG9, SMIM1, SMIM10, SMIM10L1, SMIM10L2B, SMIM12, SMIM13,
SMIM14, SMIM14-DT, SMIM15, SMIM19, SMIM2-AS1, SMIM20, SMIM24, SMIM26, SMIM29, SMIM29-AS1, SMIM30, SMIM36, SMIM43, SMIM45, SMIM5, SMIM7, SMKR1, SMNDC1, SMO, SMOC1, SMOC2, SMOX, SMPD1, SMPD2, SMPD3,
SMPD4, SMPD4BP, SMPDL3B, SMS, SMTN, SMU1, SMUG1, SMURF1, SMURF2, SMYD2, SMYD3, SMYD4, SMYD5, SNAI1, SNAI2, SNAI3, SNAI3-AS1, SNAP23, SNAP25, SNAP25-AS1, SNAP29, SNAP47, SNAP91, SNAPC1, SNAPC2,
SNAPC3, SNAPC4, SNAPC5, SNAPIN, SNCA, SNCAIP, SNCB, SNCG, SND1, SNED1, SNF8, SNHG1, SNHG10, SNHG11, SNHG12, SNHG15, SNHG16, SNHG17, SNHG19, SNHG21, SNHG26, SNHG28, SNHG29, SNHG3, SNHG31,
SNHG32, SNHG33, SNHG4, SNHG5, SNHG7, SNHG8, SNIP1, SNN, SNORA10, SNORA13, SNORA14B, SNORA16A, SNORA21, SNORA24, SNORA24B, SNORA26, SNORA37, SNORA38, SNORA48, SNORA50C, SNORA57, SNORA59A, SNORA60, SNORA63, SNORA64,
SNORA73B, SNORA74D, SNORA78, SNORA7A, SNORA80A, SNORA80B, SNORA9, SNORC, SNORD101, SNORD104, SNORD116-12, SNORD118, SNORD124, SNORD125, SNORD12C, SNORD13, SNORD14A, SNORD15A, SNORD1A, SNORD1B, SNORD1C, SNORD2, SNORD25, SNORD26, SNORD27,
SNORD37, SNORD3J, SNORD42B, SNORD43, SNORD46, SNORD48, SNORD49A, SNORD50B, SNORD51, SNORD52, SNORD54, SNORD55, SNORD58A, SNORD58B, SNORD59A, SNORD60, SNORD65, SNORD65C, SNORD84, SNORD95, snoZ196, SNRK, SNRNP200, SNRNP25, SNRNP27,
SNRNP35, SNRNP40, SNRNP48, SNRNP70, SNRPA, SNRPA1, SNRPA1-DT, SNRPB, SNRPC, SNRPD1, SNRPD2, SNRPD3, SNRPE, SNRPF, SNRPF-DT, SNTA1, SNTB1, SNTB2, SNTG1, SNTG2, SNTG2-AS1, SNU13, SNUPN, SNX1, SNX10,
SNX10-AS1, SNX11, SNX13, SNX14, SNX15, SNX16, SNX17, SNX18, SNX2, SNX21, SNX22, SNX24, SNX25, SNX29, SNX3, SNX30, SNX30-DT, SNX31, SNX33, SNX4, SNX5, SNX6, SNX7, SNX8, SOAT1,
SOAT2, SOBP, SOCS2, SOCS2-AS1, SOCS3, SOCS3-DT, SOCS4, SOCS5, SOCS5P2, SOCS6, SOCS7, SOD1, SOD2, SOD3, SOHLH1, SON, SORBS1, SORBS2, SORBS3, SORCS1, SORCS2, SORD, SORD2P, SORL1, SORT1,
SOS1, SOS2, SOST, SOWAHA, SOWAHB, SOWAHC, SOWAHD, SOX1-OT, SOX10, SOX12, SOX13, SOX14, SOX15, SOX17, SOX18, SOX2, SOX2-OT, SOX5, SOX6, SOX7-AS1, SOX8, SOX9, SOX9-AS1, SP1, SP100,
SP110, SP140L, SP2, SP3, SP4, SP5, SP6, SP7, SP8, SPA17, SPAAR, SPACA5, SPACA6, SPACA9, SPACDR, SPAG1, SPAG16, SPAG17, SPAG4, SPAG5, SPAG7, SPAG8, SPAG9, SPARC, SPART,
SPART-AS1, SPAST, SPATA1, SPATA12, SPATA13, SPATA17, SPATA18, SPATA2, SPATA20, SPATA2L, SPATA31B1P, SPATA31J1, SPATA32, SPATA33, SPATA4, SPATA6, SPATA6L, SPATA7, SPATC1L, SPATS2, SPATS2L, SPC24, SPC25, SPCS1, SPCS2,
SPCS2P1, SPCS3, SPCS3-AS1, SPDYA, SPECC1, SPECC1L, SPECC1L-ADORA2A, SPEG, SPEN, SPEN-AS1, SPESP1, SPG11, SPG21, SPHK1, SPHK2, SPHKAP, SPIB, SPICE1, SPIDR, SPIN1, SPIN2B, SPIN3, SPIN4, SPINDOC, SPINK2,
SPINK9, SPINT1, SPINT2, SPIRE1, SPIRE2, SPMAP2, SPMAP2L, SPMIP3, SPMIP3P1, SPMIP4, SPMIP5, SPMIP6, SPMIP8, SPN, SPNS1, SPNS2, SPO11, SPOCD1, SPOCK2, SPON1, SPON2, SPOP, SPOPL, SPOUT1, SPP1,
SPPL2A, SPPL2C, SPPL3, SPR, SPRED1, SPRED2, SPRED3, SPRING1, SPRR2C, SPRR2D, SPRTN, SPRY1, SPRY2, SPRY3, SPRY4, SPRYD3, SPRYD4, SPRYD7, SPSB1, SPSB3, SPSB4, SPTAN1, SPTB, SPTBN1, SPTBN2,
SPTBN4, SPTBN5, SPTLC1, SPTLC2, SPTLC3, SPTSSA, SPTSSB, SPTY2D1, SQLE, SQLE-DT, SQOR, SQSTM1, SRARP, SRBD1, SRC, SRCAP, SRCAP-AS1, SRCIN1, SRD5A1, SRD5A3, SRD5A3-AS1, SREBF1, SREBF2, SRF, SRFBP1,
SRGAP1, SRGAP2, SRGAP2B, SRGAP2C, SRGAP3, SRGAP3-AS4, SRI, SRM, SRMS, SRP14, SRP14-DT, SRP19, SRP54, SRP68, SRP72, SRP72P2, SRP9, SRPK1, SRPK2, SRPRA, SRPRB, SRPX, SRR, SRRD, SRRM1,
SRRM2, SRRM2-AS1, SRRM3, SRRM4, SRRM5, SRRT, SRSF1, SRSF10, SRSF11, SRSF12, SRSF2, SRSF3, SRSF4, SRSF5, SRSF7, SRXN1, SS18, SS18L1, SS18L2, SSB, SSBP1, SSBP2, SSBP3, SSBP4, SSC4D,
SSH1, SSH2, SSH3, SSNA1, SSPOP, SSR1, SSR2, SSR3, SSR4, SSR4P1, SSRP1, SSTR2, SSTR3, SSTR5, SSTR5-AS1, SSUH2, SSX2IP, ST13, ST13P15, ST14, ST20, ST20-MTHFS, ST3GAL1, ST3GAL2, ST3GAL3,
ST3GAL4, ST3GAL5, ST3GAL6, ST6GAL1, ST6GAL2, ST6GALNAC3, ST6GALNAC4, ST6GALNAC5, ST6GALNAC6, ST6GALNAC6-1, ST7-AS1, ST7-OT4, ST7L, ST8SIA1, ST8SIA2, ST8SIA4, ST8SIA5, ST8SIA5-DT, ST8SIA6, STAB1, STAC, STAC2, STAC3, STAG1, STAG1-DT,
STAG2, STAG3, STAG3L3, STAG3L4, STAG3L5P, STAM, STAM-DT, STAMBP, STAMBPL1, STAP2, STARD10, STARD13, STARD3, STARD3NL, STARD4, STARD5, STARD6, STARD7, STARD8, STARD9, STAT1, STAT2, STAT3, STAT4, STAT5A,
STAT5B, STAT6, STATH, STAU1, STAU2, STC2, STEAP1, STEAP2, STEAP2-AS1, STEAP3, STEEP1, STH, STIL, STIM1, STIM1-AS1, STIM2, STIM2-AS1, STIMATE, STIMATE-MUSTN1, STING1, STIP1, STK10, STK11, STK11IP, STK16,
STK17A, STK17B, STK24, STK25, STK26, STK3, STK31, STK32A, STK32B, STK32C, STK35, STK38, STK38L, STK4, STK4-DT, STK40, STKLD1, STMN1, STMN3, STMND1, STMP1, STN1, STOM, STOML1, STOML2,
STON1, STON2, STOX1, STOX2, STPG1, STPG2, STPG4, STRA6, STRA8, STRADA, STRADB, STRAP, STRC, STRIP1, STRIP2, STRN, STRN3, STRN4, STT3A, STT3A-AS1, STT3B, STUB1, STUB1-DT, STUM, STX10,
STX11, STX12, STX16, STX16-NPEPL1, STX17, STX18, STX18-AS1, STX1A, STX1B, STX2, STX3, STX4, STX5, STX5-DT, STX6, STX7, STX8, STXBP1, STXBP2, STXBP3, STXBP4, STXBP5, STXBP5-AS1, STXBP5L, STXBP6,
STYK1, STYX, STYXL1, STYXL2, SUB1, SUCLA2, SUCLA2-AS1, SUCLG1, SUCLG2, SUCLG2-DT, SUCO, SUDS3, SUFU, SUGCT, SUGP1, SUGP2, SUGT1, SUGT1-DT, SUGT1P1, SUGT1P3, SUGT1P4-STRA6LP, SUGT1P4-STRA6LP-CCDC180, SULF1, SULF2, SULT1A1,
SULT1A2, SULT1C2, SULT1C2P2, SULT2B1, SULT4A1, SULT6B1, SUMF2, SUMO1, SUMO2, SUMO2P12, SUMO2P14, SUN1, SUN2, SUN3, SUOX, SUPT16H, SUPT20H, SUPT3H, SUPT4H1, SUPT5H, SUPT6H, SUPT7L, SURF1, SURF2, SURF4,
SUSD1, SUSD2, SUSD3, SUSD4, SUSD5, SUSD6, SUV39H1, SUV39H2, SUZ12, SV2B, SV2C, SVBP, SVIL, SVIL-AS1, SVIP, SVOP, SVOPL, SWI5, SWT1, SYAP1, SYBU, SYCE1L, SYCE2, SYCE3, SYCN,
SYCP2, SYCP2L, SYDE1, SYDE2, SYF2, SYK, SYMPK, SYN1, SYN2, SYN3, SYNCRIP, SYNDIG1L, SYNE1, SYNE2, SYNE3-AS1, SYNE4, SYNGAP1, SYNGR2, SYNGR3, SYNGR4, SYNJ1, SYNJ2, SYNJ2-IT1, SYNJ2BP, SYNJ2BP-COX16,
SYNM, SYNPO, SYNPO2, SYNPO2L, SYNPO2L-AS1, SYNPR, SYNRG, SYP, SYP-AS1, SYPL1, SYPL2, SYS1, SYS1-DBNDD2, SYT1, SYT11, SYT12, SYT13, SYT14, SYT15B, SYT16, SYT17, SYT2, SYT3, SYT4, SYT5,
SYT6, SYT7, SYT8, SYT9, SYT9-AS1, SYTL1, SYTL4, SYVN1, SZRD1, SZT2, TAAR8, TAB1, TAB2, TAB3, TAC1, TAC3, TACC1, TACC2, TACC3, TACO1, TACR1, TACR1-AS1, TADA1, TADA2A, TADA2B,
TADA3, TAF1, TAF10, TAF11, TAF12, TAF13, TAF15, TAF1B, TAF1C, TAF1D, TAF2, TAF3, TAF4, TAF4B, TAF5, TAF5L, TAF6, TAF6L, TAF7, TAF8, TAF9, TAF9B, TAFA2, TAFA4, TAFA5,
TAFAZZIN, TAGAP-AS1, TAGLN, TAGLN2, TAGLN3, TAL1, TALDO1, TAMALIN, TAMM41, TANC1, TANGO2, TANGO6, TANK, TAOK1, TAOK2, TAOK3, TAP1, TAP2, TAPBP, TAPBPL, TAPT1, TAPT1-AS1, TARBP1, TARBP2, TARDBP,
TARS1, TARS2, TARS3, TAS1R1, TAS2R1, TASOR, TASOR2, TASP1, TAT-AS1, TATDN1, TATDN2, TATDN2P1, TATDN3, TAX1BP1, TAX1BP1-AS1, TAX1BP3, TBC1D1, TBC1D10A, TBC1D10B, TBC1D10C, TBC1D12, TBC1D13, TBC1D14, TBC1D15, TBC1D16,
TBC1D17, TBC1D19, TBC1D2, TBC1D20, TBC1D22B, TBC1D23, TBC1D24, TBC1D2B, TBC1D30, TBC1D31, TBC1D4, TBC1D5, TBC1D8, TBC1D8-AS1, TBC1D8B, TBC1D9, TBC1D9-AS1, TBC1D9B, TBCA, TBCB, TBCC, TBCCD1, TBCD, TBCEL, TBCK,
TBK1, TBKBP1, TBL1X, TBL1XR1, TBL2, TBL3, TBP, TBPL1, TBR1, TBX10, TBX15, TBX18, TBX19, TBX2, TBX21, TBX3, TBX4, TBX6, TBXA2R, TBXAS1, TC2N, TCAF1, TCAIM, TCAM1P, TCAP,
TCEA1, TCEA2, TCEA3, TCEAL1, TCEAL7, TCEAL8, TCEANC, TCEANC2, TCERG1, TCF12, TCF19, TCF20, TCF24, TCF25, TCF3, TCF4, TCF7, TCF7L1, TCF7L2, TCFL5, TCHP, TCIRG1, TCL1A, TCL1B, TCN2,
TCOF1, TCP1, TCP11L1, TCP11L2, TCTA, TCTN1, TCTN2, TCTN3, TDG, TDH, TDH-AS1, TDP1, TDP2, TDRD12, TDRD3, TDRD9, TDRG1, TDRKH, TDRKH-AS1, TDRP, TEAD1, TEAD2, TEAD3, TEAD4, TEC,
TECPR1, TECPR2, TECR, TECTB, TEDC1, TEDC2, TEDC2-AS1, TEF, TEFM, TEKT2, TEKT3, TEKT4, TEKT5, TEKTIP1, TELO2, Telomerase-vert, TEMN3-AS1, TEN1, TEN1-CDK3, TENM2, TENM3, TENM4, TENT2, TENT4A, TENT4B,
TENT5A, TENT5B, TENT5C, TENT5C-DT, TEP1, TEPSIN, TERC, TERF1, TERF2, TERLR1, TERT, TES, TESC, TESK1, TESK2, TESMIN, TESPA1, TET1, TET2, TET3, TEX10, TEX13A, TEX13B, TEX14BP, TEX19,
TEX2, TEX22, TEX26, TEX26-AS1, TEX261, TEX264, TEX38, TEX41, TEX50, TEX51, TEX54, TEX9, TF, TFAM, TFAP2A, TFAP2B, TFAP2C, TFAP2E-AS1, TFAP4, TFB1M, TFB2M, TFCP2, TFCP2L1, TFDP1, TFDP2,
TFE3, TFEB, TFF1, TFG, TFPI, TFPI2, TFR2, TFRC, TGDS, TGFA, TGFB1, TGFB1I1, TGFB3, TGFBI, TGFBR1, TGFBR2, TGFBR3, TGFBRAP1, TGIF1, TGIF2, TGILR, TGM1, TGM2, TGM5, TGOLN2,
TGS1, TH, TH2LCRR, THADA, THAP1, THAP10, THAP11, THAP12, THAP2, THAP3, THAP4, THAP5, THAP6, THAP7, THAP7-AS1, THAP8, THAP9, THAP9-AS1, THBS1, THBS2, THBS3, THBS3-AS1, THBS4, THEM4, THEM5,
THEM6, THEMIS, THG1L, THNSL1, THOC1, THOC2, THOC5, THOC6, THOC7, THOP1, THPO, THRA, THRAP3, THRB, THRSP, THSD1, THSD4, THSD7A, THTPA, THUMPD1, THUMPD2, THUMPD3-AS1, THY1, THYN1, TIA1,
TIAF1, TIAL1, TIAM1, TIAM1-AS1, TIAM2, TICAM1, TICRR, TIE1, TIFA, TIGAR, TIGD1, TIGD2, TIGD3, TIGD4, TIGD5, TIGD7, TIGIT, TIMCC, TIMELESS, TIMM10, TIMM10B, TIMM13, TIMM17A, TIMM17B, TIMM21,
TIMM22, TIMM23B, TIMM29, TIMM44, TIMM50, TIMM8A, TIMM8B, TIMM9, TIMMDC1, TIMP1, TIMP2, TIMP3, TINAGL1, TINCR, TINF2, TIPARP, TIPE1, TIPE2, TIPE3, TIPIN, TIPRL, TIRAP, TJAP1, TJP1, TJP2,
TJP3, TK1, TK2, TKFC, TKT, TLCD1, TLCD2, TLCD3A, TLCD3B, TLCD4, TLCD4-RWDD3, TLCD5, TLDC2, TLE1, TLE1-DT, TLE2, TLE3, TLE4, TLE5, TLE6, TLK1, TLK2, TLL1, TLL2, TLN1,
TLN2, TLNRD1, TLR1, TLR5, TLR9, TLX2, TLX3, TM2D1, TM2D2, TM2D3, TM4SF1, TM4SF1-AS1, TM4SF19, TM4SF19-AS1, TM4SF4, TM4SF5, TM6SF2, TM7SF2, TM7SF3, TM9SF1, TM9SF2, TM9SF3, TM9SF4, TMA16, TMA7,
TMBIM1, TMBIM4, TMBIM6, TMC1, TMC4, TMC5-AS1, TMC6, TMC7, TMC8, TMCC1, TMCC1-DT, TMCC2, TMCC3, TMCO1, TMCO2, TMCO4, TMCO6, TMED1, TMED10, TMED2, TMED3, TMED4, TMED5, TMED7, TMED7-TICAM2,
TMED8, TMED9, TMEFF1, TMEFF2, TMEM100, TMEM101, TMEM102, TMEM105, TMEM106B, TMEM106C, TMEM109-DT, TMEM11, TMEM11-DT, TMEM115, TMEM116, TMEM117, TMEM119, TMEM120A, TMEM120B, TMEM121, TMEM121B, TMEM123, TMEM123-DT, TMEM125, TMEM126A,
TMEM126B, TMEM127, TMEM128, TMEM129, TMEM130, TMEM131, TMEM131L, TMEM132A, TMEM132B, TMEM132E-DT, TMEM134, TMEM135, TMEM138, TMEM139, TMEM140, TMEM141, TMEM143, TMEM144, TMEM145, TMEM147, TMEM147-AS1, TMEM14A, TMEM14B, TMEM14B-DT, TMEM14C,
TMEM150A, TMEM150B, TMEM150C, TMEM151B, TMEM154, TMEM158, TMEM160, TMEM161A, TMEM161B, TMEM161B-DT, TMEM163, TMEM164, TMEM165, TMEM167A, TMEM167B, TMEM167B-DT, TMEM168, TMEM169, TMEM170A, TMEM170B, TMEM171, TMEM175, TMEM177, TMEM178A, TMEM178B,
TMEM179B, TMEM18, TMEM18-DT, TMEM181, TMEM182, TMEM183A, TMEM183AP1, TMEM184A, TMEM184B, TMEM184C, TMEM185A, TMEM185B, TMEM186, TMEM187, TMEM190, TMEM191A, TMEM191B, TMEM191C, TMEM192, TMEM198, TMEM198B, TMEM200A, TMEM200B, TMEM201, TMEM203,
TMEM204, TMEM205, TMEM208, TMEM209, TMEM212, TMEM214, TMEM216, TMEM217, TMEM218, TMEM219, TMEM220, TMEM220-AS1, TMEM221, TMEM222, TMEM223, TMEM225B, TMEM229A, TMEM229B, TMEM230, TMEM231, TMEM232, TMEM233, TMEM234, TMEM235, TMEM237,
TMEM238, TMEM238L, TMEM240, TMEM242, TMEM243, TMEM245, TMEM248, TMEM25, TMEM250, TMEM253, TMEM254, TMEM255A, TMEM255B, TMEM256, TMEM259, TMEM26, TMEM263, TMEM263-DT, TMEM266, TMEM267, TMEM268, TMEM269, TMEM271, TMEM272, TMEM274P,
TMEM277P, TMEM278, TMEM30A-DT, TMEM33, TMEM35B, TMEM37, TMEM38A, TMEM38B, TMEM39A, TMEM39B, TMEM40, TMEM41A, TMEM41B, TMEM42, TMEM43, TMEM44, TMEM45A, TMEM45B, TMEM47, TMEM50A, TMEM50B, TMEM51, TMEM51-AS1, TMEM52, TMEM59,
TMEM59L, TMEM60, TMEM62, TMEM63A, TMEM63B, TMEM63C, TMEM64, TMEM65, TMEM67, TMEM68, TMEM69, TMEM70, TMEM72, TMEM72-AS1, TMEM74, TMEM74B, TMEM78, TMEM79, TMEM80, TMEM82, TMEM86A, TMEM86B, TMEM87A, TMEM87B, TMEM88,
TMEM8B, TMEM9, TMEM91, TMEM92, TMEM94, TMEM95, TMEM97, TMEM98, TMEM9B, TMLHE, TMOD2, TMOD3, TMOD4, TMPO, TMPO-AS1, TMPOP2, TMPPE, TMPRSS12, TMPRSS3, TMPRSS4, TMPRSS5, TMPRSS6, TMPRSS9, TMSB10, TMSB4X,
TMSB4XP4, TMT1A, TMT1B, TMTC1, TMTC2, TMTC3, TMTC4, TMUB1, TMUB2, TMX1, TMX2, TMX2-CTNND1, TMX3, TMX4, TNC, TNFAIP1, TNFAIP2, TNFAIP3, TNFAIP8, TNFRSF10A, TNFRSF10A-DT, TNFRSF10B, TNFRSF10C, TNFRSF10D, TNFRSF11A,
TNFRSF11B, TNFRSF12A, TNFRSF13C, TNFRSF14, TNFRSF18, TNFRSF19, TNFRSF1A, TNFRSF1B, TNFRSF21, TNFRSF4, TNFRSF6B, TNFRSF8, TNFRSF9, TNFSF10, TNFSF12, TNFSF12-TNFSF13, TNFSF13, TNFSF4, TNFSF9, TNIK, TNIP1, TNIP2, TNK1, TNK2, TNKS,
TNKS2, TNKS2-DT, TNNC1, TNNC2, TNNI2, TNNI3, TNNT1, TNNT3, TNPO1, TNPO2, TNPO3, TNRC18, TNRC6A, TNRC6B, TNRC6C, TNRC6C-AS1, TNS1, TNS1-AS1, TNS2, TNS2-AS1, TNS3, TNS4, TNXB, TOB1, TOB1-AS1,
TOB2, TOGARAM1, TOGARAM2, TOLLIP, TOLLIP-DT, TOM1, TOM1L2, TOMM20, TOMM22, TOMM22P6, TOMM34, TOMM40, TOMM40L, TOMM5, TOMM6, TOMM7, TOMM70, TONSL, TOP1, TOP1MT, TOP2A, TOP2B, TOP3A, TOP3B, TOP6BL,
TOPBP1, TOPORS, TOR1A, TOR1AIP1, TOR1AIP2, TOR1B, TOR2A, TOR3A, TOR4A, TOX, TOX-DT, TOX2, TOX3, TOX4, TP53, TP53BP1, TP53BP2, TP53I11, TP53I13, TP53I3, TP53INP1, TP53INP2, TP53RK, TP53TG1, TP53TG5,
TP73, TPBG, TPBGL, TPCN1, TPCN2, TPD52, TPD52L1, TPD52L2, TPGS1, TPGS2, TPH2, TPI1, TPI1P2, TPK1, TPM1, TPM2, TPM3, TPM3P9, TPM4, TPMT, TPP1, TPP2, TPPP, TPPP3, TPR,
TPRA1, TPRG1L, TPRKB, TPRN, TPRXL, TPSD1, TPSP1, TPSP2, TPST1, TPST2, TPT1, TPX2, TRA2A, TRA2B, TRABD, TRABD-AS1, TRABD2B, TRADD, TRAF1, TRAF2, TRAF3, TRAF3IP2, TRAF3IP2-AS1, TRAF3IP3, TRAF4,
TRAF5, TRAF6, TRAF7, TRAFD1, TRAIP, TRAJ27, TRAJ28, TRAJ31, TRAJ39, TRAJ54, TRAJ55, TRAJ56, TRAJ57, TRAK1, TRAK2, TRAM1, TRAM2, TRAM2-AS1, TRAP1, TRAPPC1, TRAPPC10, TRAPPC11, TRAPPC12, TRAPPC13, TRAPPC14,
TRAPPC2, TRAPPC2B, TRAPPC2L, TRAPPC3, TRAPPC4, TRAPPC5, TRAPPC6A, TRAPPC6B, TRAPPC8, TRAPPC9, TRARG1, TRAV12-2, TRAV17, TRAV22, TRAV3, TRBD1, TRBJ1-1, TRBJ1-2, TRBJ2-4, TRBJ2-5, TRBJ2-6, TRBJ2-7, TRBV2, TRBV6-5, TRBV7-5,
TRBV7-9, TRBV9, TRCG1P, TRD-AS1, TRDMT1, TREH, TREM2, TRERF1, TREX1, TREX2, TRG-AS1, TRGV1, TRGV10, TRGV2, TRGV4, TRGV5, TRGV5P, TRGV7, TRGV8, TRH, TRHDE, TRIAP1, TRIB1, TRIB3, TRIL,
TRIM11, TRIM11-AS1, TRIM13, TRIM14, TRIM15, TRIM16, TRIM16L, TRIM2, TRIM21, TRIM22, TRIM23, TRIM24, TRIM25, TRIM26, TRIM27, TRIM28, TRIM29, TRIM3, TRIM32, TRIM33, TRIM34, TRIM35, TRIM36, TRIM37, TRIM38,
TRIM39, TRIM40, TRIM41, TRIM44, TRIM45, TRIM46, TRIM47, TRIM50, TRIM56, TRIM58, TRIM59, TRIM59-IFT80, TRIM6, TRIM6-TRIM34, TRIM62, TRIM63, TRIM65, TRIM67, TRIM67-AS1, TRIM68, TRIM69, TRIM7, TRIM71, TRIM72, TRIM74,
TRIM8, TRIM9, TRIO, TRIOBP, TRIP10, TRIP11, TRIP12, TRIP13, TRIP4, TRIP6, TRIQK, TRIR, TRIT1, TRMT1, TRMT10A, TRMT10B, TRMT10C, TRMT11, TRMT112, TRMT13, TRMT1L, TRMT2A, TRMT2B, TRMT44, TRMT5,
TRMT6, TRMT61A, TRMT61B, TRMT9B, TRMU, TRNAU1AP, TRNP1, TRNT1, TRO, TROAP, TROAP-AS1, TRPC1, TRPC2, TRPC3, TRPC4, TRPC4AP, TRPC6, TRPC6P5, TRPC6P9, TRPC7-AS1, TRPC7-AS2, TRPM1, TRPM2, TRPM3, TRPM4,
TRPM6, TRPM7, TRPM8, TRPT1, TRPV2, TRPV3, TRPV4, TRPV5, TRPV6, TRRAP, TRUB1, TRUB2, TSACC, TSC1, TSC2, TSC22D1, TSC22D1-AS1, TSC22D2, TSC22D3, TSC22D4, TSEN15, TSEN34, TSEN54, TSG101, TSGA10,
TSHR, TSHZ1, TSHZ2, TSHZ3, TSKU, TSKU-AS1, TSLIG1, TSLIG2, TSLIG3B, TSLIG3C, TSLP, TSN, TSNAX, TSNAX-DISC1, TSNAX-DT, TSNAXIP1, TSPAN1, TSPAN10, TSPAN12, TSPAN13, TSPAN14, TSPAN15, TSPAN17, TSPAN18, TSPAN2,
TSPAN3, TSPAN31, TSPAN32, TSPAN4, TSPAN5, TSPAN7, TSPAN8, TSPAN9, TSPEAR-AS1, TSPO, TSPOAP1, TSPOAP1-AS1, TSPYL2, TSPYL4, TSR1, TSR3, TSSC2, TSSC4, TSSK3, TSSK6, TST, TSTD2, TTBK1, TTBK2, TTC12,
TTC12-DT, TTC13, TTC16, TTC17, TTC19, TTC21A, TTC21B, TTC22, TTC23, TTC23-AS1, TTC23L, TTC23L-AS1, TTC24, TTC27, TTC28, TTC28-AS1, TTC29, TTC3, TTC31, TTC32, TTC36, TTC36-AS1, TTC38, TTC39A, TTC39A-AS1,
TTC39B, TTC39C, TTC39C-AS1, TTC4, TTC41P, TTC5, TTC6, TTC7A, TTC7B, TTC8, TTC9, TTC9B, TTC9C, TTF2, TTI1, TTI2, TTK, TTL, TTLL1, TTLL10, TTLL10-AS1, TTLL11, TTLL12, TTLL13, TTLL3,
TTLL4, TTLL5, TTLL6, TTLL7, TTLL7-IT1, TTLL8, TTLL9, TTPA, TTPAL, TTTY14, TTYH1, TTYH2, TTYH3, TUB, TUB-AS1, TUBA1A, TUBA1B, TUBA1C, TUBA3FP, TUBA4A, TUBA4B, TUBB, TUBB1, TUBB2A, TUBB2B,
TUBB3, TUBB4A, TUBB4B, TUBB6, TUBB8P6, TUBD1, TUBG1, TUBG2, TUBGCP2, TUBGCP3, TUBGCP4, TUBGCP6, TUFM, TUFT1, TUG1, TULP1, TULP3, TULP4, TUNAR, TUSC1, TUSC3, TUT1, TUT4, TUT7, TVP23A,
TVP23B, TVP23C, TVP23C-CDRT4, TWF1, TWF2, TWF2-DT, TWIST1, TWIST2, TWNK, TWSG1, TWSG1-DT, TXLNA, TXLNG, TXN, TXN2, TXNDC11, TXNDC12, TXNDC15, TXNDC16, TXNDC17, TXNDC5, TXNDC9, TXNIP, TXNL1, TXNL4A,
TXNL4B, TXNRD1, TXNRD2, TXNRD3, TYK2, TYMP, TYMS, TYRO3, TYSND1, TYW1, TYW1B, TYW2, TYW3, TYW5, TZMP1, U2AF1, U2AF1L4, U2AF2, U2SURP, U2SURP-AS1, U47924.2, U62317.1, U62317.2, U73169.1, U8,
UACA, UAP1, UAP1L1, UBA1, UBA2, UBA3, UBA5, UBA52, UBA6, UBA6-DT, UBAC2-AS1, UBALD2, UBAP1, UBAP1L, UBAP2, UBAP2L, UBASH3B, UBB, UBC, UBE2A, UBE2B, UBE2C, UBE2D1, UBE2D2, UBE2D3,
UBE2D4, UBE2E1, UBE2E2-DT, UBE2E3, UBE2F, UBE2F-SCLY, UBE2G1, UBE2G2, UBE2H, UBE2I, UBE2I-AS1, UBE2J1, UBE2J2, UBE2K, UBE2L3, UBE2L5, UBE2L6, UBE2M, UBE2N, UBE2O, UBE2Q1, UBE2Q2, UBE2Q2P1, UBE2R2, UBE2S,
UBE2T, UBE2V1, UBE2V1P16, UBE2V1P4, UBE2V2, UBE2V2P4, UBE2W, UBE2Z, UBE3A, UBE3B, UBE3C, UBE3D, UBE4A, UBE4B, UBFD1, UBIAD1, UBL3, UBL4A, UBL5, UBL7, UBL7-DT, UBN1, UBN2, UBOX5, UBP1,
UBQLN1, UBQLN1-AS1, UBQLN2, UBQLN4, UBR1, UBR2, UBR3, UBR4, UBR5, UBR7, UBTD1, UBTD2, UBTF, UBXN1, UBXN10-AS1, UBXN11, UBXN2A, UBXN2B, UBXN4, UBXN6, UBXN7, UBXN7-AS1, UCHL1, UCHL1-DT, UCHL3,
UCHL5, UCK1, UCK2, UCKL1, UCMA, UCN2, UCP2, UCP3, UEVLD, UFD1, UFD1-AS1, UFL1, UFM1, UFSP1, UFSP2, UGCG, UGDH, UGDH-AS1, UGGT1, UGGT2, UGP2, UGT1A6, UGT2A3, UGT2B10, UGT2B4,
UGT3A1, UGT3A2, UGT8, UHMK1, UHRF1, UHRF2, UICLM, UIMC1, ULBP1, ULBP3, ULK1, ULK2, ULK3, ULK4, UMAD1, UMPS, UNC119, UNC119B, UNC13A, UNC13B, UNC13D, UNC45A, UNC50, UNC5A, UNC5B,
UNC5B-AS1, UNC5C, UNC5CL, UNC5D, UNC79, UNC80, UNC93B1, UNC93B5, UNC93B8, UNCX, UNG, UNK, UNKL, UNKL-AS1, UPB1, UPF1, UPF2, UPF3A, UPF3B, UPK1A, UPK1B, UPK3A, UPK3B, UPP1, UPP2,
UQCC1, UQCC2, UQCC3, UQCC4, UQCC5, UQCC6, UQCR10, UQCR11, UQCRC1, UQCRC2, UQCRFS1, UQCRFS1-DT, UQCRH, UQCRQ, URAHP, URB1, URB2, URGCP, URGCP-MRPS24, URI1, URM1, UROD, UROS, USB1, USE1,
USF1, USF2, USF3, USH1C, USH1G, USO1, USP1, USP10, USP11, USP12, USP13, USP14, USP15, USP19, USP2, USP2-AS1, USP20, USP21, USP22, USP24, USP25, USP27X, USP27X-DT, USP28, USP3,
USP3-AS1, USP30, USP31, USP32, USP33, USP34, USP34-DT, USP35, USP36, USP37, USP38, USP38-DT, USP39, USP4, USP40, USP42, USP43, USP44, USP45, USP46, USP47, USP48, USP49, USP5, USP51,
USP53, USP54, USP6NL, USP6NL-AS1, USP7, USP8, USP9X, USPL1, UST, UTF1, UTP11, UTP14A, UTP15, UTP23, UTP25, UTP3, UTP4, UTP6, UTRN, UTS2B, UVRAG, UVSSA, UXS1, UXT, UXT-AS1,
VAC14, VAMP1, VAMP2, VAMP3, VAMP4, VAMP8, VANGL1, VANGL2, VAPA, VAPB, VARS1, VARS2, VASH1, VASH2, VASN, VASP, VAT1, VAT1L, VAV1, VAV2, VAV3, VAX2, VCAN, VCAN-AS1, VCF1,
VCF2, VCL, VCP, VCPKMT, VDAC1, VDAC1P13, VDAC2, VDAC3, VDR, VEGFA, VEGFB, VEGFC, VEPH1, VESTAR, VEZF1, VEZT, VGF, VGLL2, VGLL3, VGLL4, VHL, VHRT, VIL1, VILL, VIM,
VIM-AS1, VIPAS39, VIPR1, VIPR2, VIRMA, VIRMA-DT, VIT, VKORC1, VKORC1L1, VLDLR-AS1, VMA12, VMA21, VMA22, VMAC, VMO1, VMP1, VN1R90P, VNN2, VNN3P, VOPP1, VPS11, VPS13A, VPS13A-AS1, VPS13B, VPS13B-DT,
VPS13C, VPS13D, VPS18, VPS25, VPS26A, VPS26B, VPS26C, VPS28, VPS29, VPS33A, VPS33B, VPS33B-DT, VPS35L, VPS36, VPS37A, VPS37B, VPS37C, VPS37D, VPS39, VPS45, VPS4A, VPS4B, VPS51, VPS52, VPS53,
VPS54, VPS72, VPS8, VPS9D1, VPS9D1-AS1, VRK1, VRK2, VRK3, VRTN, VSIG10, VSIG10L, VSIG2, VSIG8, VSIR, VSNL1, VSTM2A, VSTM2L, VTA1, VTI1B, VTN, VTRNA1-1, VTRNA1-3, VTRNA2-2P, VWA1, VWA2,
VWA3B, VWA5B1, VWA5B2, VWA7, VWA8, VWA8-AS1, VWC2, VWC2L-IT1, VWCE, VWDE, VXN, WAC, WAPL, WAPL-DT, WARS1, WARS2, WARS2-AS1, WASF1, WASF2, WASF3, WASH2P, WASHC2A, WASHC2C, WASHC2FP, WASHC3,
WASHC4, WASHC5, WASL, WASL-DT, WBP1, WBP11, WBP2, WBP2NL, WBP4, WDCP, WDFY1, WDFY2, WDFY3, WDFY3-AS2, WDFY4, WDHD1, WDPCP, WDR1, WDR11, WDR11-DT, WDR12, WDR13, WDR17, WDR18, WDR19,
WDR20, WDR24, WDR25, WDR26, WDR27, WDR3, WDR31, WDR33, WDR35, WDR35-DT, WDR36, WDR37, WDR41, WDR43, WDR45, WDR45B, WDR46, WDR47, WDR48, WDR49, WDR5, WDR53, WDR54, WDR55, WDR59,
WDR6, WDR62, WDR64, WDR7, WDR70, WDR70P1, WDR72, WDR73, WDR74, WDR75, WDR76, WDR77, WDR81, WDR82, WDR83, WDR83OS, WDR86, WDR86-AS1, WDR87, WDR89, WDR90, WDR91, WDR93, WDSUB1, WDTC1,
WEE1, WEE2-AS1, WFDC1, WFDC12, WFDC2, WFDC21P, WFDC3, WFIKKN1, WFIKKN2, WFS1, WHAMM, WHR1, WHRN, WHSC1L2P, WIPF1, WIPF1-AS1, WIPF2, WIPF3, WIPI1, WIPI2, WIZ, WLS, WNK1, WNK2, WNK3,
WNK4, WNT1, WNT10A, WNT11, WNT2, WNT2B, WNT3, WNT4, WNT5A, WNT5B, WNT6, WNT7B, WNT8A, WNT9A, WNT9B, WRAP53, WRAP73, WRN, WRNIP1, WSB1, WSB2, WSCD1, WSCD2, WT1, WT1-AS,
WTAP, WTAPP1, WTIP, WWC1, WWC2, WWC2-AS2, WWC3, WWOX, WWP1, WWP2, WWTR1, WWTR1-AS1, XAB2, XAGE2, XBP1, XCR1, XIAP, XIRP1, XIST, XKR4, XKR4-AS1, XKR5, XKR6, XKR9, XKRX,
XNDC1N, XPA, XPC, XPNPEP1, XPNPEP2, XPNPEP3, XPO1, XPO4, XPO5, XPO6, XPO7, XPOT, XPOTP1, XPR1, XRCC1, XRCC2, XRCC3, XRCC4, XRCC5, XRCC6, XRN1, XRN2, XRRA1, XTBD1, XXYLT1,
XYLB, XYLT1, YAE1, YAE1-DT, YAF2, YAP1, YAP1-DT, YARS1, YARS2, YBEY, YBX1, YBX2, YBX3, YDJC, YEATS2, YEATS4, YES1, YIF1A, YIF1B, YIPF1, YIPF2, YIPF3, YIPF4, YIPF5, YJU2,
YJU2B, YKT6, YLPM1, YME1L1, YOD1, YPEL1, YPEL2, YPEL3, YPEL3-DT, YPEL4, YPEL5, YRDC, YTHDC1, YTHDC2, YTHDF1, YTHDF2, YTHDF3, YWHAB, YWHAE, YWHAG, YWHAH, YWHAH-AS1, YWHAQ, YWHAZ, YY1,
YY1AP1, Y_RNA, Z69720.1, Z82185.1, Z82214.1, Z82244.2, Z85994.1, Z93241.1, Z93930.2, Z93930.3, Z94721.1, Z95114.4, Z96074.1, Z97200.1, Z97653.1, Z98742.1, Z98752.4, Z99289.3, Z99572.1, Z99774.1, Z99916.1, Z99943.1, ZACN, ZAP70, ZAR1,
ZAR1L, ZBBX, ZBED1, ZBED11, ZBED2, ZBED3-AS1, ZBED4, ZBED5, ZBED5-AS1, ZBED6, ZBED8, ZBED8L, ZBTB1, ZBTB10, ZBTB11, ZBTB11-AS1, ZBTB12, ZBTB14, ZBTB16, ZBTB17, ZBTB18, ZBTB2, ZBTB20, ZBTB21, ZBTB22,
ZBTB24, ZBTB25, ZBTB26, ZBTB3, ZBTB33, ZBTB34, ZBTB35, ZBTB37, ZBTB38, ZBTB4, ZBTB40, ZBTB42, ZBTB43, ZBTB44, ZBTB44-DT, ZBTB45, ZBTB46, ZBTB47, ZBTB48, ZBTB49, ZBTB5, ZBTB6, ZBTB7A, ZBTB7B, ZBTB7C,
ZBTB8A, ZBTB8B, ZBTB9, ZC2HC1A, ZC2HC1C, ZC3H10, ZC3H11A, ZC3H12A, ZC3H12C, ZC3H13, ZC3H14, ZC3H15, ZC3H18, ZC3H3, ZC3H4, ZC3H6, ZC3H7A, ZC3H7B, ZC3HAV1, ZC3HAV1L, ZC3HC1, ZC4H2, ZCCHC10, ZCCHC14, ZCCHC17,
ZCCHC18, ZCCHC2, ZCCHC24, ZCCHC4, ZCCHC7, ZCCHC8, ZCCHC9, ZCRB1, ZCWPW1, ZCWPW2, ZDBF2, ZDHHC1, ZDHHC11, ZDHHC11B, ZDHHC12, ZDHHC13, ZDHHC14, ZDHHC16, ZDHHC17, ZDHHC18, ZDHHC2, ZDHHC20, ZDHHC20P2, ZDHHC21, ZDHHC22,
ZDHHC23, ZDHHC24, ZDHHC3, ZDHHC4, ZDHHC5, ZDHHC6, ZDHHC7, ZDHHC8, ZDHHC8BP, ZDHHC9, ZEB1, ZEB1-AS1, ZEB2, ZEB2-AS1, ZER1, ZFAND1, ZFAND2A, ZFAND2A-DT, ZFAND2B, ZFAND3, ZFAND3-DT, ZFAND4, ZFAND5, ZFAND6, ZFAS1,
ZFAT, ZFC3H1, ZFHX2, ZFHX3-AS1, ZFHX4, ZFP1, ZFP14, ZFP2, ZFP28, ZFP28-DT, ZFP3-DT, ZFP30, ZFP36, ZFP36L1, ZFP36L2, ZFP37, ZFP41, ZFP42, ZFP62, ZFP64, ZFP69, ZFP69B, ZFP82, ZFP90, ZFP91,
ZFPL1, ZFPM1, ZFPM2, ZFR2, ZFTA, ZFTRAF1, ZFX, ZFX-AS1, ZFYVE1, ZFYVE16, ZFYVE19, ZFYVE21, ZFYVE26, ZFYVE27, ZFYVE28, ZFYVE9, ZG16, ZG16B, ZGPAT, ZGRF1, ZHX1, ZHX1-C8orf76, ZHX2, ZHX3, ZIC1,
ZIC2, ZIC3, ZIC4, ZIK1, ZKSCAN1, ZKSCAN2, ZKSCAN2-DT, ZKSCAN3, ZKSCAN4, ZKSCAN5, ZKSCAN8, ZMAT1, ZMAT3, ZMAT4, ZMAT5, ZMIZ1, ZMIZ1-AS1, ZMIZ2, ZMPSTE24, ZMYM2, ZMYM3, ZMYM4, ZMYM5, ZMYM6, ZMYND10,
ZMYND11, ZMYND12, ZMYND15, ZMYND19, ZMYND8, ZNF10, ZNF101, ZNF106, ZNF107, ZNF112, ZNF114, ZNF12, ZNF121, ZNF133, ZNF134, ZNF135, ZNF136, ZNF14, ZNF140, ZNF141, ZNF142, ZNF143, ZNF143-AS1, ZNF146, ZNF148,
ZNF154, ZNF16, ZNF160, ZNF165, ZNF169, ZNF174, ZNF175, ZNF18, ZNF180, ZNF181, ZNF182, ZNF184, ZNF185, ZNF189, ZNF19, ZNF195, ZNF20, ZNF200, ZNF202, ZNF205, ZNF207, ZNF211, ZNF212, ZNF213, ZNF213-AS1,
ZNF214, ZNF215, ZNF217, ZNF219, ZNF22-AS1, ZNF223, ZNF226, ZNF227, ZNF23, ZNF230, ZNF230-DT, ZNF232, ZNF232-AS1, ZNF233, ZNF234, ZNF235, ZNF236, ZNF236-DT, ZNF24, ZNF248, ZNF25, ZNF25-DT, ZNF250, ZNF251, ZNF252P,
ZNF252P-AS1, ZNF253, ZNF254, ZNF256, ZNF26, ZNF260, ZNF263, ZNF267, ZNF271P, ZNF273, ZNF274, ZNF276, ZNF277, ZNF28, ZNF280A, ZNF280C, ZNF280D, ZNF281, ZNF282, ZNF284, ZNF285, ZNF286B, ZNF287, ZNF292, ZNF296,
ZNF3, ZNF30, ZNF302, ZNF304, ZNF311, ZNF316, ZNF318, ZNF319, ZNF320, ZNF321P, ZNF322, ZNF324, ZNF324B, ZNF326, ZNF333, ZNF334, ZNF335, ZNF337-AS1, ZNF33A, ZNF33B, ZNF34, ZNF341, ZNF341-AS1, ZNF343, ZNF345,
ZNF346, ZNF35, ZNF354A, ZNF354B, ZNF358, ZNF362, ZNF365, ZNF367, ZNF382, ZNF383, ZNF384, ZNF385A, ZNF385B, ZNF385C, ZNF385D-AS1, ZNF391, ZNF394, ZNF395, ZNF396, ZNF397, ZNF398, ZNF407, ZNF407-AS1, ZNF408, ZNF410,
ZNF414, ZNF415, ZNF416, ZNF417, ZNF419, ZNF420, ZNF423, ZNF425, ZNF426, ZNF426-DT, ZNF428, ZNF429, ZNF43, ZNF430, ZNF431, ZNF432, ZNF433, ZNF433-AS1, ZNF436, ZNF436-AS1, ZNF438, ZNF439, ZNF44, ZNF440, ZNF441,
ZNF442, ZNF443, ZNF444, ZNF445, ZNF446, ZNF449, ZNF45, ZNF451, ZNF460, ZNF460-AS1, ZNF461, ZNF462, ZNF468, ZNF470, ZNF470-DT, ZNF473, ZNF473CR, ZNF48, ZNF484, ZNF486, ZNF487, ZNF488, ZNF490, ZNF491, ZNF493,
ZNF496, ZNF497, ZNF500, ZNF501, ZNF503, ZNF503-AS1, ZNF503-AS2, ZNF506, ZNF507, ZNF510, ZNF511, ZNF511-PRAP1, ZNF512, ZNF512B, ZNF513, ZNF514, ZNF516, ZNF516-AS1, ZNF517, ZNF518A, ZNF521, ZNF524, ZNF526, ZNF527, ZNF529,
ZNF529-AS1, ZNF530, ZNF532, ZNF536, ZNF540, ZNF542P, ZNF543, ZNF546, ZNF547, ZNF548, ZNF549, ZNF550, ZNF554, ZNF555, ZNF556, ZNF557, ZNF558, ZNF560, ZNF561, ZNF561-AS1, ZNF562, ZNF563, ZNF564, ZNF565, ZNF566,
ZNF567, ZNF569, ZNF56P, ZNF57, ZNF570, ZNF571, ZNF572, ZNF573, ZNF574, ZNF575, ZNF576, ZNF579, ZNF580, ZNF581, ZNF582, ZNF582-DT, ZNF584, ZNF585B, ZNF587B, ZNF589, ZNF592, ZNF593, ZNF593OS, ZNF594, ZNF594-DT,
ZNF596, ZNF598, ZNF599, ZNF600, ZNF606, ZNF606-AS1, ZNF607, ZNF608, ZNF609, ZNF611, ZNF613, ZNF614, ZNF615, ZNF616, ZNF621, ZNF622, ZNF623, ZNF624, ZNF625, ZNF626, ZNF627, ZNF628, ZNF629, ZNF630, ZNF638,
ZNF639, ZNF641, ZNF644, ZNF646, ZNF649, ZNF649-AS1, ZNF652, ZNF652-AS1, ZNF653, ZNF654, ZNF655, ZNF658, ZNF66, ZNF660, ZNF664, ZNF665, ZNF668, ZNF669, ZNF670, ZNF670-ZNF695, ZNF672, ZNF674, ZNF674-AS1, ZNF678, ZNF687,
ZNF687-AS1, ZNF688, ZNF689, ZNF691, ZNF691-DT, ZNF692, ZNF692-DT, ZNF695, ZNF696, ZNF697, ZNF699, ZNF7, ZNF70, ZNF700, ZNF701, ZNF703, ZNF706, ZNF708, ZNF709, ZNF71, ZNF710, ZNF711, ZNF713, ZNF717, ZNF737,
ZNF738, ZNF74, ZNF740, ZNF746, ZNF747, ZNF747-DT, ZNF749, ZNF75A, ZNF75D, ZNF76, ZNF761, ZNF763, ZNF764, ZNF765, ZNF766, ZNF767P, ZNF768, ZNF77, ZNF771, ZNF772, ZNF773, ZNF774, ZNF775, ZNF775-AS1, ZNF776,
ZNF778, ZNF778-DT, ZNF780A, ZNF782, ZNF783, ZNF784, ZNF785, ZNF786, ZNF787, ZNF789, ZNF79, ZNF790, ZNF790-AS1, ZNF791, ZNF792, ZNF793, ZNF799, ZNF8, ZNF8-DT, ZNF8-ERVK3-1, ZNF800, ZNF804B, ZNF805, ZNF81, ZNF813,
ZNF816, ZNF816-ZNF321P, ZNF818P, ZNF821, ZNF823, ZNF827, ZNF83, ZNF830, ZNF833P, ZNF836, ZNF837, ZNF839, ZNF84-DT, ZNF841, ZNF843, ZNF845, ZNF852, ZNF853, ZNF860, ZNF862, ZNF865, ZNF875, ZNF878, ZNF879, ZNF888
